TG(16:0/20:4(8Z,11Z,14Z,17Z)/20:5(5Z,8Z,11Z,14Z,17Z))
Homo sapiens, Harmonizome dataset HMDB Metabolites of Enzymes

Link: http://www.hmdb.ca/metabolites/HMDB44553
Set type: metabolite
Association: protein-metabolite associations by manual literature curation
Measurement: association by literature curation

Genes (34):
PNLIPRP2 LPL CPT1B CEL DGAT2 CETP DGAT1 PNLIP APOA1 APOC3 APOE MGLL LIPE PNLIPRP1 LIPC MOGAT1 APOA4 LIPG MTTP APOB APOA5 CD36 PNPLA3 CPT2 SLC27A1
PLB1 PNPLA4 P4HB LIPF MOGAT2 CES1 LIPA CPT1A MOGAT3
